Organism: Homo sapiens
Source: Enrichr library Rummagene signatures
Set type: gene sets mined from supplementary tables of open-access papers
Resource: https://rummagene.com/

Labelled up (11):
- EPRS1 (glutamyl-prolyl-tRNA synthetase 1)
- RPL26L1 (ribosomal protein L26 like 1)
- RPS25 (ribosomal protein S25)
- RPS3 (ribosomal protein S3)
- EIF3F (eukaryotic translation initiation factor 3 subunit F)
- RPL26 (ribosomal protein L26)
- RPL24 (ribosomal protein L24)
- RPL28 (ribosomal protein L28)
- RPS29 (ribosomal protein S29)
- RPL29 (ribosomal protein L29)
- H2BC13 (H2B clustered histone 13)

Gene set: PMC8375304-Table 5.XLSX-Reactome up-regulated-Unnamed 44
Study: PMC8375304
